# (7S)-2-(2-AMINOPYRIMIDIN-4-YL)-7-(2-FLUOROETHYL)-1,5,6,7-TETRAHYDRO-4H-PYRROLO[3,2-C]PYRIDIN-4-ONE

Organism: Homo sapiens
Source: Harmonizome dataset DGIdb Drug Targets 2026
Set type: drug
Association: protein-drug associations by data aggregation and curation
Measurement: association by data aggregation

Genes (7):
NIM1K TAOK3 CDC7 CDK9 GSK3B CDK1 CDK2

Link: https://dgidb.org/results?searchType=drug&searchTerms=(7S)-2-(2-AMINOPYRIMIDIN-4-YL)-7-(2-FLUOROETHYL)-1,5,6,7-TETRAHYDRO-4H-PYRROLO[3,2-C]PYRIDIN-4-ONE
